Organism: Xenopus laevis
Source: Alliance of Genome Resources disease annotations
Evidence codes: IEA electronic annotation

Associated genes (3):
- gstm1.S (glutathione S-transferase mu 1 S homeolog): implicated via orthology, IEA based on GSTM1 (Hsa)
- eftud2.L (elongation factor Tu GTP binding domain containing 2 L homeolog): implicated via orthology, IEA based on EFTUD2 (Hsa)
- eftud2.S (elongation factor Tu GTP binding domain containing 2 S homeolog): implicated via orthology, IEA based on EFTUD2 (Hsa)

Further genes annotated to more specific terms (4):
hnf1b.L, hnf1b.S, sox2.L, sox2.S

Disease: esophageal atresia
Congenital abnormality characterized by the lack of full development of the ESOPHAGUS that commonly occurs with TRACHEOESOPHAGEAL FISTULA. Symptoms include excessive SALIVATION; GAGGING; CYANOSIS; and DYSPNEA.
Identifier: DOID:10485
Synonyms: congenital atresia of esophagus; congenital imperforate esophagus; Esophageal Atresias; imperforate esophagus; oesophageal atresia
Parent terms: is a esophageal disease; is a Digestive System Abnormalities
Child terms with annotated genes: esophageal atresia/tracheoesophageal fistula (2); syndromic microphthalmia 3 (2)
